# GO2000059 negative regulation of protein ubiquitination involved in ubiquitin dependent protein catabolic process

Organism: Mus musculus
Source: miEAA, miRWalk GO mature

microRNAs (3):
- mmu-miR-9-5p
- mmu-miR-124-3p
- mmu-miR-24-3p
